# Rhein

Organism: Homo sapiens
Source: DSigDB
Evidence: PubChem bioassay activity

Targets (31):
- ALOX15 (arachidonate 15-lipoxygenase): Potency 12.5893 uM
- BAZ2B (bromodomain adjacent to zinc finger domain 2B): Potency 50.1187 uM
- BCL2L1 (BCL2 like 1)
- BLM (BLM RecQ like helicase): Potency 35.4813 uM
- CASP6 (caspase 6)
- CCR6 (C-C motif chemokine receptor 6)
- CTDSP1 (CTD small phosphatase 1)
- CXCR6 (C-X-C motif chemokine receptor 6)
- DNMT1 (DNA methyltransferase 1)
- EHMT2 (euchromatic histone lysine methyltransferase 2): Potency 39.8107 uM
- ESR1 (estrogen receptor 1): Potency 39.7111 uM
- FEN1 (flap structure-specific endonuclease 1): Potency 4.2562 uM
- GLS (glutaminase): Potency 22.3872 uM
- GSTO1 (glutathione S-transferase omega 1)
- HKDC1 (hexokinase domain containing 1)
- HSP90AA1 (heat shock protein 90 alpha family class A member 1): IC50 3.3393 uM
- MAPT (microtubule associated protein tau): Potency 17.7828 uM
- MCL1 (MCL1 apoptosis regulator, BCL2 family member)
- NFE2L2 (NFE2 like bZIP transcription factor 2): Ratio Potency (uM) 14.09 uM; Potency 25.056 uM
- PAFAH2 (platelet activating factor acetylhydrolase 2)
- PLA2G7 (phospholipase A2 group VII)
- POLB (DNA polymerase beta): Potency 11.2202 uM
- POLH (DNA polymerase eta): Potency 50.1187 uM; Potency 75.6863 uM
- POLI (DNA polymerase iota): Potency 39.8107 uM; Potency 67.0158 uM
- POLK (DNA polymerase kappa): Potency 0.7943 uM; Potency 47.4436 uM; Potency 50.1187 uM
- PRMT1 (protein arginine methyltransferase 1)
- PTPN7 (protein tyrosine phosphatase non-receptor type 7): IC50 19.62 uM
- RBBP8 (RB binding protein 8, endonuclease)
- RBBP9 (RB binding protein 9, serine hydrolase)
- SIX1 (SIX homeobox 1)
- WRN (WRN RecQ like helicase): Potency 26.6795 uM
